# inositol-1,3,4,5-tetrakisphosphate 5-phosphatase activity

Organism: Aspergillus nidulans FGSC A4
Source: Gene Ontology annotations
Aspect: molecular function
Evidence codes: IEA electronic annotation

Catalysis of the reaction: 1D-myo-inositol 1,3,4,5-tetrakisphosphate + H2O = 1D-myo-inositol 1,3,4-trisphosphate + phosphate.

Genes annotated directly (1):
- ANIA_08288 (SacI domain and endonuclease/exonuclease/phosphatase family protein): enables, IEA

Identifier: GO:0052659
Synonyms: D-myo-inositol (1,3,4,5)-polyphosphate 5-phosphatase activity; Ins(1,3,4,5)P(4) 5-phosphatase activity; Ins(1,3,4,5)P4 5-phosphatase activity
Parent terms: is a inositol-polyphosphate 5-phosphatase activity; is a inositol tetrakisphosphate phosphatase activity
